Transcription factor: ZNF573 (zinc finger protein 573)
Species: Homo sapiens
Database: ChEA3 tissue library, retina
Content: genes co-expressed with the factor in samples of this tissue

Co-expressed genes (300):
ZNF543 BRWD1 ZNF780B ZFP14 ZNF790 WNK3 HACE1 TRAPPC8 ZNF136 TMEM67 ZNF264 MGA HYCC2 CASP8AP2 ZNF236 ZNF625 CEP44 XIAP PRKD3 ZNF91 ZNF283 BACH1 SUZ12P1 ZNF544 ZNF570
INTS2 ZNF791 USP45 WDR7 ZNF568 GON4L ARHGAP12 ANKRD12 ZNF699 ZNF14 DNAJB14 DHTKD1 CHD6 MLH3 ZNF578 ZNF700 RNGTT RP11-849F2.7 TAF1 LYST HAPSTR1 PARGP1 SENP6 IGSF11 ABCA10
TADA2A ZDHHC21 CHD9 RAD54B RALGAPA1 PTK2 SPATA7 MFSD8 AGTPBP1 ZNF418 CDK13 BCLAF3 RSBN1L ZNF717 ALG10B WBP2NL GAN RBSN CCSER1 LRRC37A2 ZNF514 NFATC3 CCDC66 FSBP RTTN
ZNF880 ZNF529 ZNF555 GAPVD1 RANBP17 DYRK1A TTBK2 LIN7C DENND4A TBCEL UBE3A UBE2W ZNF460 ANKAR DPY19L2P2 MED13 TMEM161B AC026348.1 ZNF253 EML5 DNHD1 PGGT1B TBC1D24 FSD1L DYNC2H1
PCCA ZBTB11 VEZT FAM171B MYO9A SP4 CCDC7 ZNF780A CEP192 TTC33 ZGRF1 ZZZ3 ZNF800 YAF2 ZNF709 MAP3K1 MAP3K4 HERC1 TMEM232 KRABD2 ZNF564 HEATR5B SMU1 NDUFS1 RP11-98J23.2
CSPP1 BRWD3 TTLL7 MPHOSPH9 ZBTB44 EYS ANKRD26 ZNF407 ZNF714 UBR1 ZNF594 CHD2 MICU3 NAB1 SCAF8 TMED8 TRPC1 ZNF569 TNPO1 DIP2A MAN1A2 SLC4A7 KLHL24 TBC1D31 RGPD6
ZNF417 ATRX PTAR1 MORC3 ELF2 PRELID2 CEP70 DPP8 DDX6 CTD-2666L21.1 SLC1A2 ATR RAB3GAP2 EML6 AHI1 CAMSAP1 RP11-439M15.1 OMA1 SNX29 NEK4 ZNF805 DZIP3 ZNF737 ZFP30 ATP2B1
DENND4C AKAP9 ZNF624 LRIG2 ASH1L ZBTB43 TAOK1 CCDC91 SCAF11 DPY19L1P1 LRRC8B ITSN1 SFMBT2 EVI5 ZNF254 ARIH1 ASAH2B SLC25A16 RELCH NEK1 SSX2IP RP11-206L10.8 CCDC62 SPAG16 POLI
RLIM FSTL5 HTR4 GRK4 FBXL4 PCF11 SLC8A1 ACOX1 BBS9 CDKL4 GALK2 NRSN1 PTPN4 TXNDC16 RASAL2 CADM2 ICA1L STRBP ZNF24 AGO4 ZNF491 SLC12A6 SCLT1 PPP3R1 TMEM170A
CCSAP CFAP47 KLHDC1 LNPEP KIF27 PPM1A DMD EFCAB6 BDP1 AC011330.5 DHX8 DNAAF11 ZNF518A ZNF841 UBR3 SCAPER ZNF587 BTBD8 LRRC49 BIRC6 TSLIG2 RP3-400B16.2 AFTPH RPS6KC1 ULK4
ACSL6 FGD4 GPM6B TBC1D12 XRN1 EXOSC6 DNAH14 NF1 CT45A11P CEP350 CATSPERT SYDE2 YPEL2 VWA8 ZFX WDR17 FBXO22 ZNF782 EFCAB13 TNRC6B PNRC1 CEACAM16 METTL25 SV2B RO60
AL356053.1 SGTB PARG ZBTB46 PTPN13 GPHN EPB41L5 NAPG SFR1P1 SDHAP1 CEP112 ESCO1 PIK3R4 CTD-3138B18.4 BRAF ZNF609 HCFC2 USP37 HFM1 TASP1 SLC4A10 KDM5B RSBN1 HECTD1 HSPA4L
